Organism: Dictyostelium discoideum
Source: Gene Ontology annotations
Aspect: molecular function
Evidence codes: IEA electronic annotation

Genes annotated directly (2):
- acaA (adenylate cyclase): enables, IEA
- acgA (adenylate cyclase): enables, IEA

Further genes annotated to more specific terms (10):
- acrA (adenylate cyclase)
- DDB_G0273343 (hypothetical protein)
- DDB_G0273777 (hypothetical protein)
- DDB_G0282855 (hypothetical protein)
- DDB_G0283015 (hypothetical protein)
- DDB_G0295845 (ribonuclease T2)
- ddiA (ribonuclease T2)
- gcA (guanylyl cyclase)
- mocs1 (molybdenum cofactor synthesis 1)
- sgcA (guanylyl cyclase)

GO term: phosphorus-oxygen lyase activity
Catalysis of the cleavage of a phosphorus-oxygen bond by other means than by hydrolysis or oxidation, or conversely adding a group to a double bond.
Identifier: GO:0016849
Parent terms: is a lyase activity
Child terms with annotated genes: tRNA-intron lyase activity (3); adenylate cyclase activity (4); guanylate cyclase activity (2); ribonuclease T2 activity (2); cyclic pyranopterin monophosphate synthase activity (1)
